GO term: inositol monophosphate 1-phosphatase activity
Species: Drosophila melanogaster
Database: Gene Ontology annotations
Description: Catalysis of the reaction: 1D-myo-inositol 1-phosphate + H2O = myo-inositol + phosphate.
Identifier: GO:0008934
Parent terms: is a inositol monophosphate phosphatase activity
Aspect: molecular function
Evidence codes: IBA biological aspect of ancestor

Genes annotated directly: enables, IBA (6):
CG17026, CG17027, CG17028, CG17029, CG9389, CG9391
